# Tonsil-L2-IL7R MMP12 Macrophages

Organism: Homo sapiens
Source: Enrichr library Azimuth 2023
Set type: marker genes of a cell type
Resource: https://azimuth.hubmapconsortium.org/

Genes (9):
TNFRSF9, FHAD1, GPR153, ATP13A2, HTR6, MIR34AHG, TMEM51, TMEM51-AS1, ARHGEF10L
